# resistance to chemicals: decreased (soraphen A)

Organism: Saccharomyces cerevisiae S288C
Source: Saccharomyces Genome Database phenotype annotations

Genes whose perturbation gives this phenotype (87):
- PBP1 (Pbp1p): null, heterozygous diploid, systematic mutation set PMID:24360837; null, homozygous diploid, systematic mutation set PMID:24360837
- HXT12 (pseudo): null, homozygous diploid, systematic mutation set PMID:24360837
- SSK2 (mitogen-activated protein kinase kinase kinase SSK2): null, homozygous diploid, systematic mutation set PMID:24360837
- PCA1 (cation-transporting P-type ATPase PCA1): null, heterozygous diploid, systematic mutation set PMID:24360837
- NDE1 (NADH-ubiquinone reductase (H(+)-translocating) NDE1): null, heterozygous diploid, systematic mutation set PMID:24360837
- FUI1 (uridine permease): null, homozygous diploid, systematic mutation set PMID:24360837
- TDA3 (Tda3p): null, homozygous diploid, systematic mutation set PMID:24360837
- VBA2 (Vba2p): null, heterozygous diploid, systematic mutation set PMID:24360837
- YCR085W (uncharacterized protein): null, heterozygous diploid, systematic mutation set PMID:24360837
- CKA2 (casein kinase 2 catalytic subunit CKA2): null, homozygous diploid, systematic mutation set PMID:24360837
- PPR1 (Ppr1p): null, homozygous diploid, systematic mutation set PMID:24360837
- FMC1 (Fmc1p): null, homozygous diploid, systematic mutation set PMID:24360837
- APL6 (AP-3 complex subunit beta): null, heterozygous diploid, systematic mutation set PMID:24360837
- PIN4 (Pin4p): null, homozygous diploid, systematic mutation set PMID:24360837
- ARR3 (Arr3p): null, homozygous diploid, systematic mutation set PMID:24360837
- ACL1 (ribosomal protein chaperone ACL1): null, heterozygous diploid, systematic mutation set PMID:24360837
- IRA2 (Ras GTPase activating protein IRA2): null, heterozygous diploid, systematic mutation set PMID:24360837
- ELO3 (fatty acid elongase ELO3): null, heterozygous diploid, systematic mutation set PMID:24360837; null, classical genetics PMID:32212314
- YLR294C: null, heterozygous diploid, systematic mutation set PMID:24360837
- COQ11 (ubiquinone biosynthesis protein COQ11): null, heterozygous diploid, systematic mutation set PMID:24360837
- STN1 (Stn1p): null, heterozygous diploid, systematic mutation set PMID:24360837
- RRT12 (Rrt12p): null, heterozygous diploid, systematic mutation set PMID:24360837
- CTP1 (Ctp1p): null, heterozygous diploid, systematic mutation set PMID:24360837
- SLC1 (1-acylglycerol-3-phosphate O-acyltransferase SLC1): null, homozygous diploid, systematic mutation set PMID:24360837
- MAL33 (transcription factor MAL33): null, heterozygous diploid, systematic mutation set PMID:24360837
- APM3 (Apm3p): null, heterozygous diploid, systematic mutation set PMID:24360837
- URA4 (dihydroorotase): null, homozygous diploid, systematic mutation set PMID:24360837
- FIS1 (Fis1p): null, homozygous diploid, systematic mutation set PMID:24360837
- BRE1 (E3 ubiquitin-protein ligase BRE1): null, homozygous diploid, systematic mutation set PMID:24360837
- YBL012C: null, homozygous diploid, systematic mutation set PMID:24360837
- YCR050C (uncharacterized protein): null, heterozygous diploid, systematic mutation set PMID:24360837
- WHI2 (Whi2p): null, homozygous diploid, systematic mutation set PMID:24360837
- YBR284W (metallo-dependent hydrolase superfamily protein): null, heterozygous diploid, systematic mutation set PMID:24360837
- FUB1 (Fub1p): null, heterozygous diploid, systematic mutation set PMID:24360837
- APA2 (bifunctional AP-4-A phosphorylase/ADP sulfurylase): null, heterozygous diploid, systematic mutation set PMID:24360837; null, homozygous diploid, systematic mutation set PMID:24360837
- ALG8 (dolichyl-P-Glc:Glc1Man(9)GlcNAc(2)-PP-dolichol alpha-1,3-glucosyltransferase): null, homozygous diploid, systematic mutation set PMID:24360837
- YCR087C-A (uncharacterized protein): null, heterozygous diploid, systematic mutation set PMID:24360837
- NPP1 (nucleotide diphosphatase/phosphodiesterase NPP1): null, heterozygous diploid, systematic mutation set PMID:24360837
- AHC2 (Ahc2p): null, heterozygous diploid, systematic mutation set PMID:24360837
- SEC14 (phosphatidylinositol/phosphatidylcholine transfer protein SEC14): null, heterozygous diploid, systematic mutation set PMID:24360837
- SIT4 (type 2A-related serine/threonine-protein phosphatase SIT4): null, classical genetics PMID:21060891; null, heterozygous diploid, systematic mutation set PMID:24360837; null, classical genetics, increase in sensitivity to soraphen A relative to wt PMID:29997346
- PHO87 (SPX domain-containing inorganic phosphate transporter): null, heterozygous diploid, systematic mutation set PMID:24360837
- SHO1 (osmosensor SHO1): null, heterozygous diploid, systematic mutation set PMID:24360837
- TAF12 (Taf12p): null, heterozygous diploid, systematic mutation set PMID:24360837
- YPL182C: null, homozygous diploid, systematic mutation set PMID:24360837
- RAD18 (E3 ubiquitin-protein ligase RAD18): null, heterozygous diploid, systematic mutation set PMID:24360837
- HRR25 (serine/threonine protein kinase HRR25): null, heterozygous diploid, systematic mutation set PMID:24360837
- ROX1 (Rox1p): null, heterozygous diploid, systematic mutation set PMID:24360837
- PEX31 (peroxisome biogenesis protein): null, homozygous diploid, systematic mutation set PMID:24360837
- YCR049C: null, heterozygous diploid, systematic mutation set PMID:24360837
- EMA17 (Ema17p): null, homozygous diploid, systematic mutation set PMID:24360837
- GVP36 (Gvp36p): null, homozygous diploid, systematic mutation set PMID:24360837
- HOG1 (mitogen-activated protein kinase HOG1): null, homozygous diploid, systematic mutation set PMID:24360837
- MCK1 (serine/threonine/tyrosine protein kinase MCK1): null, heterozygous diploid, systematic mutation set PMID:24360837
- GSF2 (Gsf2p): null, heterozygous diploid, systematic mutation set PMID:24360837
- FAT1 (long-chain fatty acid transporter FAT1): null, homozygous diploid, systematic mutation set PMID:24360837
- RCI37 (Rci37p): null, homozygous diploid, systematic mutation set PMID:24360837
- YDL023C: null, homozygous diploid, systematic mutation set PMID:24360837
- SAP190 (Sap190p): null, classical genetics PMID:21060891; null, homozygous diploid, systematic mutation set PMID:24360837
- ELO2 (fatty acid elongase ELO2): null, heterozygous diploid, systematic mutation set PMID:24360837; null, classical genetics PMID:32212314
- EXG1 (glucan 1,3-beta-glucosidase): null, heterozygous diploid, systematic mutation set PMID:24360837
- DUG2 (glutamine amidotransferase subunit DUG2): null, heterozygous diploid, systematic mutation set PMID:24360837
- PBS2 (mitogen-activated protein kinase kinase PBS2): null, homozygous diploid, systematic mutation set PMID:24360837
- DPL1 (sphinganine-1-phosphate aldolase DPL1): null, homozygous diploid, systematic mutation set PMID:24360837
- ALG6 (dolichyl-P-Glc:Man(9)GlcNAc(2)-PP-dolichol alpha-1,3-glucosyltransferase): null, homozygous diploid, systematic mutation set PMID:24360837
- SDS3 (Sds3p): null, heterozygous diploid, systematic mutation set PMID:24360837
- APL5 (Apl5p): null, heterozygous diploid, systematic mutation set PMID:24360837
- THI4 (thiamine thiazole synthase): null, heterozygous diploid, systematic mutation set PMID:24360837
- FMP49 (Fmp49p): null, homozygous diploid, systematic mutation set PMID:24360837
- UBR2 (putative ubiquitin-protein ligase UBR2): null, homozygous diploid, systematic mutation set PMID:24360837
- HAB1 (Hab1p): null, heterozygous diploid, systematic mutation set PMID:24360837
- URA1 (dihydroorotate dehydrogenase): null, homozygous diploid, systematic mutation set PMID:24360837
- REG1 (protein phosphatase regulator REG1): null, classical genetics PMID:21060891
- UBP1 (ubiquitin-specific protease UBP1): null, homozygous diploid, systematic mutation set PMID:24360837
- SLM1 (phosphatidylinositol 4,5-bisphosphate-binding protein): null, homozygous diploid, systematic mutation set PMID:24360837
- SAP30 (Sap30p): null, homozygous diploid, systematic mutation set PMID:24360837
- YDR467C: null, heterozygous diploid, systematic mutation set PMID:24360837
- YPK1 (serine/threonine protein kinase YPK1): null, heterozygous diploid, systematic mutation set PMID:24360837
- ARF1 (Arf family GTPase ARF1): null, heterozygous diploid, systematic mutation set PMID:24360837
- MUB1 (MYND-type zinc finger protein MUB1): null, homozygous diploid, systematic mutation set PMID:24360837
- YJL182C: null, heterozygous diploid, systematic mutation set PMID:24360837
- PDR1 (drug-responsive transcription factor PDR1): null, heterozygous diploid, systematic mutation set PMID:24360837
- BRE5 (Bre5p): null, heterozygous diploid, systematic mutation set PMID:24360837
- CAB1 (pantothenate kinase): null, heterozygous diploid, systematic mutation set PMID:24360837
- BRE2 (Bre2p): null, heterozygous diploid, systematic mutation set PMID:24360837; null, homozygous diploid, systematic mutation set PMID:24360837
- PTR2 (Ptr2p): null, homozygous diploid, systematic mutation set PMID:24360837
- PDE2 (3',5'-cyclic-nucleotide phosphodiesterase PDE2): null, homozygous diploid, systematic mutation set PMID:24360837

Parent terms: is a resistance to chemicals: decreased
